Organism: Homo sapiens
Source: Enrichr library Rummagene signatures
Set type: gene sets mined from supplementary tables of open-access papers
Resource: https://rummagene.com/

Labelled down (19):
COPG1, TRIP13, NCDN, EHD1, SCYL2, UNC45A, IPO7, ILK, AKT2, S100A6, PAIP1, TARS1, STAT3, SGTA, EIF4A1, TTF2, ABCF3, ACTN1, NCAPG

Set: PMC9814437-12953 2022 201 MOESM6 ESM.xlsx-Down Domain2Protein-Gene Name
Study: PMC9814437
